# UUUUUUC

Organism: Mus musculus
Source: miEAA, miRBase Seed family mature

microRNAs (2):
- mmu-miR-6951-3p
- mmu-miR-7116-3p
